ALX3 (Homo sapiens): relations recorded in curated interaction databases

ALX3 interacts with ARK2N (IntAct/BioGRID) [PMID 28514442, 33961781]; CCL1 (IntAct) [PMID 33179750]; CRTAP (IntAct/BioGRID) [PMID 28514442, 33961781]; ENO2 (BioGRID) [PMID 33961781]; FTO (IntAct/BioGRID) [PMID 28514442, 33961781]; IKBIP (IntAct/BioGRID) [PMID 28514442, 33961781]; KBTBD6 (IntAct/BioGRID) [PMID 28514442, 33961781]; KBTBD7 (IntAct/BioGRID) [PMID 28514442, 33961781]; LMNA (BioGRID) [PMID 33961781]; MACF1 (IntAct/BioGRID) [PMID 28514442]; MOCS3 (IntAct/BioGRID) [PMID 28514442, 33961781]; NDUFAF7 (IntAct/BioGRID) [PMID 28514442, 33961781]; P3H1 (IntAct/BioGRID) [PMID 28514442, 33961781]; P3H2 (IntAct/BioGRID) [PMID 28514442, 33961781]; P3H4 (IntAct/BioGRID) [PMID 28514442, 33961781]; PRKAR2B (IntAct/BioGRID) [PMID 28514442, 33961781]; PRRX1 (BioGRID) [PMID 33961781]; SUPT16H (IntAct/BioGRID) [PMID 28514442, 33961781]; UBN2 (IntAct/BioGRID) [PMID 28514442, 33961781]; XPC (IntAct/BioGRID) [PMID 28514442].